Organism: Rattus norvegicus
Source: miEAA, GO Annotations indirect mature

microRNAs (2):
- rno-miR-327
- rno-miR-7a-5p

microRNA set: synaptic vesicle lumen acidification (GO:0097401)
